Organism: Mus musculus
Source: CellMarker 2.0
Tissue: Bone marrow
Condition: normal

Marker genes (4):
- Flt3 (FMS-like tyrosine kinase 3): review (PMID 30070144)
- Kit (Kit proto-oncogene receptor tyrosine kinase): review (PMID 30070144)
- Csf1r (colony stimulating factor 1 receptor): reported as CD115; review (PMID 30070144)
- C X3CR1: review (PMID 30070144)

Cell type: Resident haematopoietic stem cell, Bone marrow
Papers: The Role of Metabolic Remodeling in Macrophage Polarization and Its Effect on Skeletal Muscle Regeneration. Antioxidants & redox signaling 2019 (PMID 30070144)
